# hsa-miR-662

Organism: Homo sapiens
Source: Harmonizome dataset MiRTarBase microRNA Targets
Set type: microRNA
Association: target gene-microRNA associations from low-throughput or high-throughput microRNA targeting studies
Measurement: association by data aggregation

microRNA 662. microRNAs (miRNAs) are short (20-24 nt) non-coding RNAs that are involved in post-transcriptional regulation of gene expression in multicellular organisms by affecting both the stability and translation of mRNAs. miRNAs are transcribed by RNA polymerase II as part of capped and polyadenylated primary transcripts (pri-miRNAs) that can be either protein-coding or non-coding. The primary transcript is cleaved by the Drosha ribonuclease III enzyme to produce an approximately 70-nt stem-loop precursor miRNA (pre-miRNA), which is further cleaved by the cytoplasmic Dicer ribonuclease to generate the mature miRNA and antisense miRNA star (miRNA*) products. The mature miRNA is incorporated into a RNA-induced silencing complex (RISC), which recognizes target mRNAs through imperfect base pairing with the miRNA and most commonly results in translational inhibition or destabilization of the target mRNA. The RefSeq represents the predicted microRNA stem-loop. [provided by RefSeq, Sep 2009] (NCBI Entrez Gene Database, 724032)

Genes (1):
ING1

Link: http://mirtarbase.mbc.nctu.edu.tw/php/detail.php?mirtid=MIRT006996
